lacrimoauriculodentodigital syndrome 2
Caenorhabditis elegans, Alliance of Genome Resources disease annotations

A LADD syndrome that has material basis in heterozygous mutation in the tyrosine kinase domain of the FGFR3 gene on chromosome 4p16 and that is mainly affecting lacrimal glands and ducts, salivary glands and ducts, ears, teeth, and distal limb segments.

Identifier: DOID:0081371
Synonyms: Lacrimo-auriculo-dento-digital syndrome 2; LADD2; LADD Syndrome 2
Parent terms: is a autosomal dominant disease; is a LADD syndrome
Evidence codes: IEA electronic annotation

Associated genes (1):
- egl-15 (Myoblast growth factor receptor egl-15;receptor protein-tyrosine kinase): implicated via orthology, IEA based on FGFR3 (Hsa)
